Tremor, Perioral
Homo sapiens, DisGeNET, curated associations

UMLS: C0235078
Class: Sign or Symptom

Associated genes (9):
- ACHE (acetylcholinesterase (Yt blood group)): score 0.30; CTD; 1 papers
- ADORA2A (adenosine A2a receptor): score 0.30; CTD; 1 papers
- ADRB2 (adrenoceptor beta 2): score 0.30; CTD; 4 papers
- ATP7A (ATPase copper transporting alpha): score 0.30; CTD; 1 papers
- CHRM4 (cholinergic receptor muscarinic 4): score 0.30; CTD; 1 papers
- CYP2D6 (cytochrome P450 family 2 subfamily D member 6 (gene/pseudogene)): score 0.30; CTD; 1 papers
- HTR1A (5-hydroxytryptamine receptor 1A): score 0.30; CTD; 1 papers
- SCN8A (sodium voltage-gated channel alpha subunit 8): score 0.30; CTD; 1 papers
- TRH (thyrotropin releasing hormone): score 0.30; CTD; 2 papers
